Gene list: Age asthma diagnosed 3786 raw
Species: Homo sapiens
Database: Enrichr library UK Biobank GWAS v1
Set type: genes mapped to variants associated with a trait
Resource: https://www.ukbiobank.ac.uk/tag/gwas/

Genes (25):
- ARHGAP27 (Rho GTPase activating protein 27)
- BAZ1B (bromodomain adjacent to zinc finger domain 1B)
- CXCR5 (C-X-C motif chemokine receptor 5)
- D2HGDH (D-2-hydroxyglutarate dehydrogenase)
- EMSY (EMSY transcriptional repressor, BRCA2 interacting)
- FBXL20 (F-box and leucine rich repeat protein 20)
- FLG (filaggrin)
- GSDMB (gasdermin B)
- HLA-DQA1 (major histocompatibility complex, class II, DQ alpha 1)
- HLA-DQB1 (major histocompatibility complex, class II, DQ beta 1)
- ID2 (inhibitor of DNA binding 2)
- IL18R1 (interleukin 18 receptor 1)
- IL18RAP (interleukin 18 receptor accessory protein)
- IL33 (interleukin 33)
- IL33R (interleukin 33 receptor)
- KIF3A (kinesin family member 3A)
- LPP (LIM domain containing preferred translocation partner in lipoma)
- MICA (MHC class I polypeptide-related sequence A)
- S100A11 (S100 calcium binding protein A11)
- SNX27 (sorting nexin 27)
- SPPL3 (signal peptide peptidase like 3)
- SPRR2F (small proline rich protein 2F)
- TLR1 (toll like receptor 1)
- TNFRSF11A (TNF receptor superfamily member 11a)
- TSLP (thymic stromal lymphopoietin)
